SH2 domain inositol 5'-phosphatase 1 (INPP5D)
Therapeutic Target Database, clinical trial target

Gene: INPP5D
Synonyms: p150Ship; hp51CN; SIP145; SIP-145; SHIP1; SHIP-1; SHIP; SH2 domaincontaining inositol phosphatase 1; SH2 domaincontaining inositol 5'phosphatase 1; SH2 domain-containing inositol phosphatase 1; SH2 domain-containing inositol 5'-phosphatase 1; Phosphatidylinositol 3,4,5trisphosphate 5phosphatase 1; Phosphatidylinositol 3,4,5-trisphosphate 5-phosphatase 1; Inositol polyphosphate5phosphatase of 145 kDa; Inositol polyphosphate-5-phosphatase of 145 kDa
Class: Phosphoric monoester hydrolase
EC number: EC 3.1.3.86
Function: Acts as a negative regulator of B-cell antigen receptor signaling. Mediates signaling from the FC-gamma-RIIB receptor (FCGR2B), playing a central role in terminating signal transduction from activating immune/hematopoietic cell receptor systems. Acts as a negative regulator of myeloid cell proliferation/survival and chemotaxis, mast cell degranulation, immune cells homeostasis, integrin alpha-IIb/beta-3 signaling in platelets and JNK signaling in B-cells. Regulates proliferation of osteoclast precursors, macrophage programming, phagocytosis and activation and is required for endotoxin tolerance. Involved in the control of cell-cell junctions, CD32a signaling in neutrophils and modulation of EGF-induced phospholipase C activity. Key regulator of neutrophil migration, by governing the formation of the leading edge and polarization required for chemotaxis. Modulates FCGR3/CD16-mediated cytotoxicity in NK cells. Mediates the activin/TGF-beta-induced apoptosis through its Smad-dependent expression. May also hydrolyze PtdIns(1,3,4,5)P4, and could thus affect the levels of the higher inositol polyphosphates like InsP6. Phosphatidylinositol (PtdIns) phosphatase that specifically hydrolyzes the 5-phosphate of phosphatidylinositol-3,4,5-trisphosphate (PtdIns(3,4,5)P3) to produce PtdIns(3,4)P2, thereby negatively regulating the PI3K (phosphoinositide 3-kinase) pathways.

Drugs by highest clinical status
Phase 2: AQX-1125 (agonist)
